GO term: positive regulation of initiation of premeiotic DNA replication
Species: Candidozyma auris
Database: Gene Ontology annotations
Description: Any process that activates or increases the frequency, rate or extent of initiation of premeiotic DNA replication.
Identifier: GO:1904514
Synonyms: positive regulation of premeiotic DNA replication initiation; up regulation of initiation of premeiotic DNA replication; up regulation of premeiotic DNA replication initiation; up-regulation of initiation of premeiotic DNA replication; up-regulation of premeiotic DNA replication initiation; upregulation of initiation of premeiotic DNA replication
Parent terms: is a positive regulation of nuclear cell cycle DNA replication; is a positive regulation of DNA-templated DNA replication initiation; is a regulation of initiation of premeiotic DNA replication; is a positive regulation of reproductive process
Regulates: positively regulates meiotic DNA replication initiation
Aspect: biological process
Evidence codes: IEA electronic annotation

Genes annotated directly (3):
- B9J08_001075: acts upstream of or within, IEA
- B9J08_002497: acts upstream of or within, IEA
- MEC1 (protein kinase MEC1): acts upstream of or within, IEA
